GO term: bone marrow development
Species: Gallus gallus
Database: Gene Ontology annotations
Description: The process whose specific outcome is the progression of the bone marrow over time, from its formation to the mature structure.
Identifier: GO:0048539
Parent terms: is a tissue development; is a hematopoietic or lymphoid organ development; part of bone development
Aspect: biological process
Evidence codes: IEA electronic annotation

Genes annotated directly: involved in, IEA (4):
LRP5, LRRC17, PTPRC, SBDS
